Set: RNF8
Species: Homo sapiens
Database: Harmonizome dataset Pathway Commons Protein-Protein Interactions
Description: ring finger protein 8, E3 ubiquitin protein ligase. The protein encoded by this gene contains a RING finger motif and an FHA domain. This protein has been shown to interact with several class II ubiquitin-conjugating enzymes (E2), including UBE2E1/UBCH6, UBE2E2, and UBE2E3, and may act as an ubiquitin ligase (E3) in the ubiquitination of certain nuclear proteins. This protein is also known to play a role in the DNA damage response and depletion of this protein causes cell growth inhibition and cell cycle arrest. Alternative splicing results in multiple transcript variants. [provided by RefSeq, Feb 2012] (NCBI Entrez Gene Database, 9025)
Link: http://www.ncbi.nlm.nih.gov/gene/9025
Set type: interacting protein
Association: protein-protein associations from low-throughput or high-throughput protein-protein interaction data
Measurement: association by data aggregation

Genes (54):
- BLM (BLM RecQ like helicase)
- TNF (tumor necrosis factor)
- XRCC5 (X-ray repair cross complementing 5)
- UBE2D2 (ubiquitin conjugating enzyme E2 D2)
- MRE11 (MRE11 double strand break repair nuclease)
- NRF1 (nuclear respiratory factor 1)
- RXRA (retinoid X receptor alpha)
- SMC1A (structural maintenance of chromosomes 1A)
- EXOSC2 (exosome component 2)
- SEPTIN7 (septin 7)
- RPS27A (ribosomal protein S27a)
- H2AC20 (H2A clustered histone 20)
- SEPTIN8 (septin 8)
- UBE2E1 (ubiquitin conjugating enzyme E2 E1)
- MCPH1 (microcephalin 1)
- CHEK2 (checkpoint kinase 2)
- MDC1 (mediator of DNA damage checkpoint 1)
- UBE2E3 (ubiquitin conjugating enzyme E2 E3)
- NBN (nibrin)
- RAD50 (RAD50 double strand break repair protein)
- CCDC85B (coiled-coil domain containing 85B)
- DCLRE1C (DNA cross-link repair 1C)
- H2BC21 (H2B clustered histone 21)
- CHD4 (chromodomain helicase DNA binding protein 4)
- TP53BP1 (tumor protein p53 binding protein 1)
- PNMA2 (PNMA family member 2)
- UBE2D3 (ubiquitin conjugating enzyme E2 D3)
- YEATS4 (YEATS domain containing 4)
- KDM4A (lysine demethylase 4A)
- HERC2 (HECT and RLD domain containing E3 ubiquitin protein ligase 2)
- CEP44 (centrosomal protein 44)
- BCL10 (BCL10 immune signaling adaptor)
- MDM2 (MDM2 proto-oncogene)
- RPSA (ribosomal protein SA)
- ORC2 (origin recognition complex subunit 2)
- UBB (ubiquitin B)
- TRIM28 (tripartite motif containing 28)
- UBE2N (ubiquitin conjugating enzyme E2 N)
- UBE2D1 (ubiquitin conjugating enzyme E2 D1)
- MGMT (O-6-methylguanine-DNA methyltransferase)
- PCNA (proliferating cell nuclear antigen)
- H2AX (H2A.X variant histone)
- TNFRSF1A (TNF receptor superfamily member 1A)
- JMJD1C (jumonji domain containing 1C)
- UBE2W (ubiquitin conjugating enzyme E2 W)
- UBE2E2 (ubiquitin conjugating enzyme E2 E2)
- NEDD8 (NEDD8 ubiquitin like modifier)
- UBE2V1 (ubiquitin conjugating enzyme E2 V1)
- BRCA1 (BRCA1 DNA repair associated)
- UBE2V2 (ubiquitin conjugating enzyme E2 V2)
- UBC (ubiquitin C)
- SMC3 (structural maintenance of chromosomes 3)
- WASL (WASP like actin nucleation promoting factor)
- ATM (ATM serine/threonine kinase)
